Organism: Homo sapiens
Source: Harmonizome dataset Reactome Pathways 2024
Set type: pathway
Association: protein-pathway associations from curated pathways
Measurement: association by literature curation

Genes (8):
ELOVL3, ABCD1, ELOVL5, FADS1, FADS2, ELOVL2, ACSL1, ELOVL1

Gene list: Linoleic acid (LA) metabolism
Link: https://reactome.org/PathwayBrowser/#/R-HSA-2046105
